Staphylococcus aureus subsp. aureus JH9: curated Gene Ontology annotations
Source: UniProt-GOA
Evidence codes: ISS sequence or structural similarity

ATP-dependent diacylglycerol kinase activity (molecular function, GO:0004143)
- dagK (Diacylglycerol kinase): enables, ISS

glycerol kinase activity (molecular function, GO:0004370)
- glpK (Glycerol kinase): enables, ISS

glycine-tRNA ligase activity (molecular function, GO:0004820)
- glyQS (Glycine--tRNA ligase): enables, ISS

proline:sodium symporter activity (molecular function, GO:0005298)
- putP (Sodium/proline symporter): enables, ISS

protein dimerization activity (molecular function, GO:0046983)
- glyQS: enables, ISS

protein histidine kinase activity (molecular function, GO:0004673)
- walK (Sensor protein kinase WalK): enables, ISS

extracellular region (cellular component, GO:0005576)
- sbi (Immunoglobulin-binding protein Sbi): located in, ISS

plasma membrane (cellular component, GO:0005886)
- sbi: located in, ISS

glycerol metabolic process (biological process, GO:0006071)
- glpK: involved in, ISS
